Organism: Rattus norvegicus
Source: Rat Genome Database disease ontology annotations
Evidence codes: ISO sequence orthology

Genes annotated directly (1):
- Gabrb1 (gamma-aminobutyric acid type A receptor subunit beta1): ISO from OMIM; ISO from ClinVar PMID:17576681

Disease: developmental and epileptic encephalopathy 45
A developmental and epileptic encephalopathy characterized by onset in the first year of life of seizures, global developmental delay, severely impaired intellectual development, hypotonia, and other persistent neurologic deficits that has material basis in heterozygous mutation in the GABRB1 gene on chromosome 4p13.
Identifier: DOID:0080428
Synonyms: DEE45; early infantile epileptic encephalopathy 45; EIEE45
Parent terms: is a early infantile epileptic encephalopathy; is a autosomal dominant disease; is a developmental and epileptic encephalopathy
